Organism: Caenorhabditis elegans
Source: WormEnrichr library GO Biological Process GeneRIF
Set type: genes linked to the term through PubMed papers that mention both

Genes (13):
- dhc-1 (Dynein heavy chain, cytoplasmic)
- gsp-2 (Serine/threonine-protein phosphatase PP1-beta)
- hcp-4 (HoloCentric chromosome binding Protein)
- klp-7 (Kinesin-like protein)
- knl-1 (Outer kinetochore KNL1 complex subunit knl-1)
- lis-1 (Lissencephaly-1 homolog)
- mdf-1 (uncharacterized protein)
- mel-28 (Protein mel-28)
- ndc-80 (Kinetochore protein ndc-80)
- npp-20 (Protein SEC13 homolog)
- npp-5 (Nuclear pore complex protein 5)
- ska-1 (SKA complex subunit 1)
- spdl-1 (Spindly-like protein spdl-1)

Set: centromere complex assembly (GO:0034508)
